Phenotype: sensitive to arsenate
Species: Schizosaccharomyces pombe
Database: PomBase single-locus phenotype annotations
Description: A phenotype observed in the vegetative growth phase of the life cycle in which cells show increased sensitivity to arsenate ions. Cells stop growing (and may die) at a concentration of arsenate that allows wild type cells to grow.
Identifier: FYPO:0002806
Synonyms: hypersensitive to arsenate; sensitive to arsenate during vegetative growth; sensitive to arsenate ions
Parent terms: is a sensitive to arsenic

Genes whose perturbation gives this phenotype (2):
- hsf1 (DNA-binding transcription factor Hsf1): hsf1delta476-609 (partial_amino_acid_deletion, Not assayed or wild type, cell growth assay) PMID:10071222; hsf1delta267-410 (partial_amino_acid_deletion, Not assayed or wild type, cell growth assay) PMID:10071222; hsf1delta411-504 (partial_amino_acid_deletion, Not assayed or wild type, cell growth assay) PMID:10071222
- wis1 (mitogen-activated protein kinase kinase Wis1): wis1delta (deletion, cell growth assay) PMID:22912829
